# Stiff interphalangeal joints

Organism: Homo sapiens
Source: Human Phenotype Ontology gene annotations

Interphalangeal joint stiffness is a perceived sensation of tightness in the interphalangeal joints when attempting to move them after a period of inactivity.

Genes with this phenotype in their diseases (3):
- HFE (homeostatic iron regulator): Symptomatic form of HFE-related hemochromatosis (ORPHA:465508, occasional)
- RECQL4 (RecQ like helicase 4): rapadilino syndrome (OMIM:266280)
- BMP6 (bone morphogenetic protein 6): Symptomatic form of HFE-related hemochromatosis (ORPHA:465508, occasional)

Identifier: HP:0005198
Synonyms: Stiff hinge joints
Parent terms: is a Joint stiffness
